Organism: Homo sapiens
Source: Probes & Drugs

Targets (4):
- PDE4A (phosphodiesterase 4A): biochemical pActivity 6.28; cellular pActivity 6.77
- PDE4B (phosphodiesterase 4B): biochemical pActivity 6.28; cellular pActivity 6.77
- PDE4D (phosphodiesterase 4D): biochemical pActivity 6.28; cellular pActivity 6.77
- PDE4C (phosphodiesterase 4C): biochemical pActivity 6.28; cellular pActivity 6.77

Compound: D-4418
